ERG28 (Homo sapiens): relations recorded in MSigDB transcription factor motif sets

ERG28 has its expression controlled by GATA1; GATA3; GTF2A1; GTF2A2; MYB; NRF1; PCBP1; SP1; STAT4; STAT5A; STAT6; TCF3; ZEB1.